GO term: RNA polymerase core enzyme binding
Species: Bos taurus
Database: Gene Ontology annotations
Description: Binding to an RNA polymerase core enzyme, containing a specific subunit composition defined as the core enzyme.
Identifier: GO:0043175
Parent terms: is a RNA polymerase binding
Child terms with annotated genes: RNA polymerase II complex binding (39); RNA polymerase III core binding (1); RNA polymerase I core binding (1)
Aspect: molecular function
Evidence codes: IEA electronic annotation

Genes annotated directly (2):
- RPAP2 (RNA polymerase II associated protein 2): enables, IEA
- SCAF8 (SR-related CTD associated factor 8): enables, IEA

Further genes annotated to more specific terms (40):
ERCC4 WAC GTF2A1 RPRD1B ESR1 ERBB2 MAF1 SMYD2 PCF11 SCAF4 AR URI1 FOXF2 PAF1 RUVBL2 ZNF326 CDC73 ERCC1 GTF2A2 SUPT4H1 NOP58 GTF2B SCAF1 GTF2E2 GTF2F1
PCIF1 RTRAF RECQL5 RPRD2 AGO2 ELOF1 RUVBL1 UVSSA DHX9 CTR9 RPRD1A TAF7 WDR43 POLR2M CTDP1
